ABprppaap
Caenorhabditis elegans, WormBase anatomy annotations

embryonic cell

Identifier: WBbt:0006408
Parent terms: is a embryonic cell

Genes expressed here (7):
- hlh-2 (Helix-loop-helix protein hlh-2): WBPaper00002826
- nhr-2 (Nuclear hormone receptor family member nhr-2): uncertain, WBPaper00002779
- cnd-1 (Neurogenic differentiation factor 1): WBPaper00004409
- egl-18 (Putative transcription factor egl-18): WBPaper00004833
- elt-6 (Transcription factor elt-6): WBPaper00040986; WBPaper00004833
- ten-1 (EGF-like domain-containing protein;Teneurin-1;Tox-GHH domain-containing protein): WBPaper00025239
- hcp-3 (Histone H3-like centromeric protein hcp-3): uncertain, WBPaper00005281

Genes expressed here: WBPaper00040986 (19):
- attf-4 (AT hook-containing protein attf-4)
- C25D7.10 (TPT domain-containing protein)
- cdc-5L (Cell division cycle 5-like protein)
- ceh-21 (Homeobox protein ceh-21)
- ceh-36 (Homeobox protein ceh-36)
- ceh-41 (Homeobox domain-containing protein)
- cep-1 (Transcription factor cep-1)
- dhhc-10 (Palmitoyltransferase)
- die-1 (C2H2-type domain-containing protein)
- eef-1A.1 (Elongation factor 1-alpha)
- egl-27 (Egg-laying defective protein 27;GATA-type domain-containing protein)
- eor-1 (C2H2-type domain-containing protein;Zinc finger protein)
- fkh-4 (Forkhead box protein fkh-4)
- hlh-3 (Helix-loop-helix protein 3)
- lin-26 (Transcription factor lin-26)
- myrf-2 (Myelin regulatory factor homolog 2, N-terminal)
- sup-37 (C2H2-type domain-containing protein)
- swsn-7 (ARID domain-containing protein;SWI/SNF chromatin remodeling complex subunit swsn-7)
- zip-8 (bZIP transcription factor 8)
